MNX1 (motor neuron and pancreas homeobox 1)
Homo sapiens, ChEA3 tissue library, pancreas

Content: genes co-expressed with the factor in samples of this tissue

Co-expressed genes (300):
PCSK1N, RASD1, NLRP1, C1QL1, STX1A, SAMD11, GCGR, TPGS1, TMPRSS6, KNDC1, C2CD4B, LRRC24, NEURL1, RAB26, SPTBN4, TAMALIN, MAP1LC3A, MTCL3, SLC29A4, ID4, ZSCAN18, WNT4, INS-IGF2, CLDN3, FAM222A,
SYT5, DUSP26, RP11-545G3.2, MLXIPL, SCAND1, CALY, TMEM238, SSR4, CXXC5, GADD45G, CD99, AMPD2, SMARCD3, UCHL1, CHST8, LRFN2, JUNB, ARF5, DIPK1B, CR392000.1, ZNF580, CABP7, DUSP8, RHBDD2, LMO1,
RP11-476I15.6, RNASEK, CAMK2B, CST3, ANKRD65, PEMT, RP11-599B13.6, ID1, PPFIA3, CDC34, GCK, KCNK12, TMEM61, ARVCF, TOLLIP, RUNDC3A, NKX6-1, OLIG1, C19orf81, PRRT3, METRN, SCN1B, CEBPD, NPM2, CNP,
SSBP4, P4HTM, CDH22, TMEM37, ZNF775, SNCB, AC079150.2, AC007325.4, NR0B1, PPP1R35, SRRM3, RAB24, PTP4A3, FOXA2, RP11-738O11.13, INSM1, NDUFA13, B3GNT8, IER3, MIF, COMTD1, TNFRSF12A, HPN, GEMIN8P3, PLEKHM2,
FBXL15, COX7A1, STBD1, SMIM18, NRSN2, SELENOW, RPH3AL, FFAR1, ADCYAP1, KCNJ11, MEIS3, RBP4, AGPAT2, PIN1, RASA4, INS, RPL21P122, KCNH2, SST, DHRS2, MAST1, ARL6IP4, MAPK8IP2, PDXP, TLE5,
CAMKK1, PRR18, MCRIP1, NICOL1, FAM131C, AVP, HHATL, CRB3, CIROZ, EGFL7, CD72, ROMO1, LRRC10B, SLC22A17, INSYN1, ADGRA1, AC018755.16, MAPRE3, FGF17, ATP6V0B, SEZ6L2, KIRREL3, ARSA, SYNE4, COPE,
SIL1, GPSM1, OXT, DPP7, BAIAP3, ATP6V0E2, TERF2IP, CD14, HEBP2, IL17RB, ZNF446, CPNE9, STX16-NPEPL1, UBE2QL1, APLP1, NKX2-2, SLC26A11, TLE2, SLC43A2, WHRN, MXRA7, H1-10, PPP1R3F, NAPA, PPP1R1A,
TMEM205, DEPP1, CRIP2, LRP5L, DNAJC12, ZNF821, DNLZ, JUND, MAN1C1, TCERG1L, TIMP1, B3GAT3, KISS1R, DDRGK1, TECR, NDUFA3, GIPR, STARD10, CCDC12, SOCS1, TUSC1, NDUFS7, LIN7B, ISL1, CES4A,
ENDOG, FAM27B, CYP27A1, CFC1, RP11-404K5.1, CDKN1A, KLHDC8A, ZFAND2B, LDOC1, ASCL1, MBL1P, TMEM179, DACH2, RASA4B, KRT10, MAFA, TZMP1, AOPEP, GRM4, ZNF444P1, SYT7, BBLN, RP11-208G20.2, CRMP1, TGFBR3L,
UBXN6, PAX6, VWA5B2, PDX1, RP11-318K12.3, LRPAP1, CRLF1, ACTL6B, PHPT1, TMEM59, RGS9, MAPK8IP1, PLPP5, PHF1, AC241585.1, ATP2A3, KCNK17, TMEM198, FBLL1, PIAS4, BSPRY, PSD, SDR39U1, ARHGEF10L, NDRG4,
TFEB, AC010980.2, RP11-46H11.2, CCS, RBP1, NPDC1, RAB11B, NDUFA11, ADAMTSL2, ZNF839P1, CD63, GDAP1L1, DPM3, TPPP3, PELI3, ZNRF2P3, PTPRN, FOXP4, SMIM29, REEP2, TMEM59L, TBC1D24, FBXL16, C8orf82, RP11-1134I14.4,
C21orf58, TBCC, DGCR5, DISP3, CFAP95, RP11-65B7.2, SIX2, KRTCAP2, GPR142, SOBP, CHDH, UNC5CL, RP11-61L23.2, CRELD1, CIB1, BTG3, CDK5R2, BPIFA1, TTC36, RP11-586D5.3, MZT2B, TMEM163, PEBP1, RTL8C, WDR25
